Organism: Homo sapiens
Source: DSigDB
Evidence: PubChem bioassay activity

Targets (2):
- NR3C1 (nuclear receptor subfamily 3 group C member 1): Ratio Potency (uM) 23.0141 uM; Potency 23.9145 uM
- AR (androgen receptor): Potency 29.8493 uM

Compound: zolpidem
